Gene set: TRPM3
Species: Homo sapiens
Database: Harmonizome dataset Pathway Commons Protein-Protein Interactions
Description: transient receptor potential cation channel, subfamily M, member 3. The product of this gene belongs to the family of transient receptor potential (TRP) channels. TRP channels are cation-selective channels important for cellular calcium signaling and homeostasis. The protein encoded by this gene mediates calcium entry, and this entry is potentiated by calcium store depletion. Alternatively spliced transcript variants encoding different isoforms have been identified. [provided by RefSeq, Jul 2008] (NCBI Entrez Gene Database, 80036)
Link: http://www.ncbi.nlm.nih.gov/gene/80036
Set type: interacting protein
Association: protein-protein associations from low-throughput or high-throughput protein-protein interaction data
Measurement: association by data aggregation

Genes (100):
- DES (desmin)
- CPLX1 (complexin 1)
- STX1A (syntaxin 1A)
- MYL2 (myosin light chain 2)
- SORBS3 (sorbin and SH3 domain containing 3)
- PYGB (glycogen phosphorylase B)
- MYL6B (myosin light chain 6B)
- CNGB1 (cyclic nucleotide gated channel subunit beta 1)
- TNNC2 (troponin C2, fast skeletal type)
- RASGRP4 (RAS guanyl releasing protein 4)
- GRIN2B (glutamate ionotropic receptor NMDA type subunit 2B)
- PPP3R1 (protein phosphatase 3 regulatory subunit B, alpha)
- VAMP2 (vesicle associated membrane protein 2)
- PRKCB (protein kinase C beta)
- TCAP (titin-cap)
- TNNI2 (troponin I2, fast skeletal type)
- SYT5 (synaptotagmin 5)
- NEB (nebulin)
- NFATC3 (nuclear factor of activated T cells 3)
- PLA2G4A (phospholipase A2 group IVA)
- MYL6 (myosin light chain 6)
- PXN (paxillin)
- CNGA1 (cyclic nucleotide gated channel subunit alpha 1)
- ACTN3 (actinin alpha 3)
- PYGM (glycogen phosphorylase, muscle associated)
- VCL (vinculin)
- TNNI3 (troponin I3, cardiac type)
- TTN (titin)
- MYL3 (myosin light chain 3)
- TNNT2 (troponin T2, cardiac type)
- GRIN2D (glutamate ionotropic receptor NMDA type subunit 2D)
- ACTA2 (actin alpha 2, smooth muscle)
- DMD (dystrophin)
- TMOD1 (tropomodulin 1)
- RASGRF1 (Ras protein specific guanine nucleotide releasing factor 1)
- TPM2 (tropomyosin 2)
- ITGB5 (integrin subunit beta 5)
- SLC17A7 (solute carrier family 17 member 7)
- CAMK2A (calcium/calmodulin dependent protein kinase II alpha)
- CALM1 (calmodulin 1)
- PRKCD (protein kinase C delta)
- RHO (rhodopsin)
- MYBPC1 (myosin binding protein C1)
- MYH8 (myosin heavy chain 8)
- NFATC2 (nuclear factor of activated T cells 2)
- PRKCA (protein kinase C alpha)
- MYL4 (myosin light chain 4)
- TNNI1 (troponin I1, slow skeletal type)
- GRIN2C (glutamate ionotropic receptor NMDA type subunit 2C)
- CAMK2G (calcium/calmodulin dependent protein kinase II gamma)
- PPFIA3 (PPFI scaffold protein A3)
- HNF4A (hepatocyte nuclear factor 4 alpha)
- RASGRP1 (RAS guanyl releasing protein 1)
- MYL9 (myosin light chain 9)
- NFATC1 (nuclear factor of activated T cells 1)
- MYBPC3 (myosin binding protein C3)
- MYH3 (myosin heavy chain 3)
- SNAP25 (synaptosome associated protein 25)
- PRKCZ (protein kinase C zeta)
- DLG4 (discs large MAGUK scaffold protein 4)
- PPP3CB (protein phosphatase 3 catalytic subunit beta)
- MYBPC2 (myosin binding protein C2)
- RIMS1 (regulating synaptic membrane exocytosis 1)
- RASGRP2 (RAS guanyl releasing protein 2)
- TPM3 (tropomyosin 3)
- PPFIA4 (PPFI scaffold protein A4)
- STXBP1 (syntaxin binding protein 1)
- MYL1 (myosin light chain 1)
- VIM (vimentin)
- GRIN1 (glutamate ionotropic receptor NMDA type subunit 1)
- TNNC1 (troponin C1, slow skeletal and cardiac type)
- TNNT3 (troponin T3, fast skeletal type)
- MYL12B (myosin light chain 12B)
- TNNT1 (troponin T1, slow skeletal type)
- UNC13B (unc-13 homolog B)
- CALD1 (caldesmon 1)
- TLN1 (talin 1)
- ONECUT1 (one cut homeobox 1)
- PPP3CA (protein phosphatase 3 catalytic subunit alpha)
- PPFIA2 (PPFI scaffold protein A2)
- NEFL (neurofilament light chain)
- TPM4 (tropomyosin 4)
- SYT1 (synaptotagmin 1)
- AKAP9 (A-kinase anchoring protein 9)
- ACTN2 (actinin alpha 2)
- SORBS1 (sorbin and SH3 domain containing 1)
- LMOD1 (leiomodin 1)
- ITGA1 (integrin subunit alpha 1)
- CAMK2B (calcium/calmodulin dependent protein kinase II beta)
- ACTG2 (actin gamma 2, smooth muscle)
- PYGL (glycogen phosphorylase L)
- PPFIA1 (PPFI scaffold protein A1)
- MYH6 (myosin heavy chain 6)
- RAB3A (RAB3A, member RAS oncogene family)
- MYH11 (myosin heavy chain 11)
- GRIN2A (glutamate ionotropic receptor NMDA type subunit 2A)
- RASGRF2 (Ras protein specific guanine nucleotide releasing factor 2)
- TPM1 (tropomyosin 1)
- CAMK2D (calcium/calmodulin dependent protein kinase II delta)
- TSPOAP1 (TSPO associated protein 1)
